# enhanced S-cone syndrome 1

Organism: Drosophila melanogaster
Source: Alliance of Genome Resources disease annotations
Evidence codes: IEA electronic annotation

A retinal disease that is characterized by increased sensitivity to blue light; perception of blue light is mediated by what is normally the least populous cone photoreceptor subtype, the S (short wavelength, blue) cones and suffer visual loss, with night blindness occurring from early in life, varying degrees of L (long, red)- and M (middle, green)-cone vision, and retinal degeneration that has material basis in homozygous or compound heterozygous mutation in the nuclear receptor gene NR2E3 on chromosome 15q23.

Associated genes (1):
- Hr51 (Hormone receptor 51): implicated via orthology, IEA based on NR2E3 (Hsa)

Identifier: DOID:0061231
Synonyms: ESCS1
Parent terms: is a enhanced S-cone syndrome
